ABL1 (ABL proto-oncogene 1, non-receptor tyrosine kinase)
Homo sapiens, KEA3, STRING.bind library

Content: physical partners from STRING

Interacting proteins (105):
SLIT1, MAPK15, SPAG9, MAGI3, DCC, TP53, ABL2, E2F1, CLASP1, DLG5, NTRK2, CAP1, NTRK1, JAK1, NRP1, SLIT3, MAVS, RAPGEF1, IGDCC4, IGDCC3, RAC1, LRRC3, PTPN1, MAPK12, NYX,
LRRC3B, RAC2, OGG1, RBM39, MAPK11, BIRC6, PRTG, MAPK3, CASK, ZDHHC16, SDK2, FYN, CTNNB1, GRIN2D, CDH4, INPPL1, CLASP2, ATM, CABLES1, CDH2, SRC, ROBO1, MAPK4, CDK5, CABLES2,
FNDC1, CDH15, SGK3, JUN, CDC42, BNIP2, CRK, TERT, ROBO4, RB1, CAP2, HCK, HDAC1, WRN, NEO1, ROS1, VASP, RAC3, RAD51, ROBO2, ABI2, WASL, CRKL, SLIT2, LNX1,
MAPK1, ROBO3, NTRK3, BCR, DOK3, A1BG-AS1, ESR1, ABI3, PDZD2, PATJ, ABI1, DOK1, MSH5, RACK1, ADGRA3, DLG4, MAPK14, NCSTN, CTNNA2, CTNNA1, CD19, LRRC3C, CDON, TP73, SHD,
ELAVL1, TFDP1, FES, GRID2IP, GRB2
